Organism: Homo sapiens
Source: miEAA, NPInter precursor

microRNAs (1):
hsa-mir-30c-1

microRNA set: UBE2NL
